# PREB (prolactin regulatory element binding)

Organism: Homo sapiens
Source: ChEA3 tissue library, circulatory
Content: genes co-expressed with the factor in samples of this tissue

Co-expressed genes (300):
GET3, SCYL1, ABCF3, TMEM115, PHF23, MYDGF, B4GALT2, MAEA, REXO4, DDX49, COPE, FARSA, RNF25, RIC8A, NRBP1, DEXI, ZNF668, FADD, AP2M1, PTDSS2, PARS2, DCTN1, TMED9, TRIP6, MUL1,
YIF1A, GIPC1, FKBP8, NCLN, YKT6, STUB1, CDIPT, VPS26B, IPO13, SLC61A1, DDOST, CCDC71, ASCC2, HPS6, PSMD3, SNX17, STX5, PI4KB, KIF7, MTCH1, SND1, SEC61A1, GPR108, CD151, PLOD3,
DDX41, ALG1, DOLK, SLC39A7, CDC37, LRP3, TPD52L2, SIRT6, SLC35C1, NAXD, TSPAN4, KCTD17, P4HB, TMEM250, GMPPA, B4GALT7, RABGGTA, HGH1, MTX1, RMDN3, LONP1, TMED1, ABCB8, POLDIP2, PI4K2A,
COPG1, SEC13, XPO6, SPRYD3, TSPAN17, GTF2F1, SLC25A11, CREB3, TRMT1, PPIB, DHRS4, FKBPL, AAMP, WDR25, EXOC7, ESS2, DDRGK1, RAB11FIP5, CEP170B, YIPF3, PCBP4, SLC38A12, SGTA, RNH1, ISOC2,
KTI12, WDR46, FDX2, TM9SF1, AP2A1, KCTD5, ATP13A1, B3GALT6, CBX8, RUSF1, FXR2, ZDHHC16, ATP6V0D1, NR1H2, SNAPC2, ALG3, FLYWCH2, WDR1, TWF2, RNF185, RHOC, DHX16, FAM86EP, DPP3, SLC35B2,
NOL6, SLC52A2, MAP2K2, RAB35, SWI5, SLC39A13, LASP1, SUPT5H, ATP5MF-PTCD1, TRADD, MPG, UFSP1, DCTN3, IRF2BP1, DNAJC5, CHLSN, SLC39A1, JMJD4, TEX264, TAB1, RHBDD3, SH3BP5L, PCGF1, SDF4, RNF187,
IMPDH1, LMF2, ST3GAL3, SKIC2, TMED3, TMEM9, FASTK, CCM2, CPLANE2, MAP7D1, GOSR2, DHPS, TMEM141, SMARCD2, KIAA2013, PHLDA3, TXNDC11, ERCC2, JOSD2, RAB5C, MED22, CHPF2, TBL3, CRAT, RBCK1,
EIF3G, EIPR1, ARMC6, TSSC4, SIGMAR1, ZNF768, ANKS6, TAX1BP3, C11orf68, NAPA, PLEKHM2, TTLL1, SENP3, THAP4, SURF4, PPP4C, IMP3, PYCR1, MAPK7, YIF1B, CLPTM1, KLC2, CDC42EP2, INTS5, COMT,
SLC25A22, ZNF319, SSR2, GDI1, HDAC11, NLRX1, CTB-50L17.10, NHLRC1, CCNQ, PPAN, TBL2, RPS6KA4, AMPD2, CDC34, CHID1, SLC25A38, ABCD1, DOLPP1, KAT5, VARS1, APBB1, OVCA2, NPRL2, GPS1, NME4,
MLX, LAMTOR1, AP1S1, TTLL11, SART1, CLTA, NAT9, PLIN3, RP11-343C2.11, TMEM222, MAPKAP1, DAXX, AKT1S1, ARL8A, RNF31, TMEM161A, RNF40, ANXA6, MED16, ZBTB22, STK16, SIRT4, GNB2, RABAC1, GORASP1,
TOLLIP, DNAJB12, NFKBIL1, SHARPIN, ASMTL, CENPB, VPS25, ARF1, IKBKG, SLC4A2, CAPN1, TRPC4AP, EEFSEC, LMAN2, CHMP6, CACTIN, ZFPL1, TESK1, DAPK3, PTPA, GPAA1, PPP2R5B, SSH3, RNF123, NACC1,
PELI3, OTUD5, GMPPB, VPS18, MAN1B1, R3HDM4, TM9SF4, PTCHD3P1, GNL1, PEF1, GRHPR, TSSK6, SH3GL1, TADA3, CLPP, NIBAN2, GNA11, ABL1, SLX9, UNC119, PGAP6, LRP10, USP5, CLTB, MBD1
